PLEKHA6 (Homo sapiens): relations recorded in curated interaction databases

PLEKHA6 interacts with APOE (BioGRID) [PMID 21163940]; ARMC8 (BioGRID) [PMID 33961781]; CDH1 (BioGRID) [PMID 25468996]; CFTR (IntAct/BioGRID) [PMID 17110338]; CIT (BioGRID) [PMID 31586073]; CTNNA1 (BioGRID) [PMID 34079125]; CTNNB1 (BioGRID) [PMID 27684187, 34079125]; EPHA1 (IntAct) [PMID 31413325]; ESR2 (BioGRID) [PMID 29509190]; FBP1 (BioGRID) [PMID 32041737]; FOXA1 (BioGRID) [PMID 30572598]; HNRNPH1 (BioGRID) [PMID 26760575]; KCTD9 (BioGRID) [PMID 33961781]; KRAS (BioGRID) [PMID 30639242]; LCK (BioGRID) [PMID 34079125]; MAGI1 (IntAct) [PMID 28514442]; MED9 (BioGRID) [PMID 27684187]; MYBPHL (IntAct/BioGRID) [PMID 26186194, 28514442]; MYC (BioGRID) [PMID 35013218]; MYCN (BioGRID) [PMID 35013218]; NTRK1 (BioGRID) [PMID 25921289]; PARD3 (BioGRID) [PMID 34079125]; PFDN1 (BioGRID) [PMID 33961781]; PKHD1 (BioGRID) [PMID 34079125]; PLEKHA4 (BioGRID) [PMID 31091453].
PLEKHA6 interacts with PLEKHA5 (IntAct/BioGRID) [PMID 20936779]; TCEAL9 (BioGRID) [PMID 33961781]; TRIM25 (BioGRID) [PMID 29117863]; UBE2Z (IntAct/BioGRID) [PMID 32296183]; XPO1 (BioGRID) [PMID 26673895]; ZMYND19 (BioGRID) [PMID 33961781].